microRNA set: negative regulation of cellular response to hepatocyte growth factor stimulus (GO:2001113)
Species: Homo sapiens
Database: miEAA, GO Annotations indirect mature

microRNAs (2):
- hsa-miR-26b-5p
- hsa-miR-335-5p
